Transcription factor: ZNF329 (zinc finger protein 329)
Species: Homo sapiens
Database: ChEA3 tissue library, prostate
Content: genes co-expressed with the factor in samples of this tissue

Co-expressed genes (300):
ZNF766 ZNF791 ORAI2 ZNF8 ZNF788P ZNF674 BCAS4 ZNF844 ZNF556 ZNF713 C2orf81 ZBTB8A ZNF70 TRIM72 ZNF554 CACNA1A ZNF44 SAG CTD-2245F17.3 ZNF665 PCDHB1 PTGES3L ZNF570 ZNF611 LRTOMT
ZNF557 TSLIG3C FAM227A ZNF347 HCAR1 NKAP DDX25 DNAAF1 RPP14 CA5A ZNF829 NEK5 IKZF3 ZNF785 RNFT2 PLA2G4C ZNF426 ZNF20 KIF6 C5AR2 LRRC57 SLC28A2 LINC02210 ZNF548 SLC25A16
WDR31 TRMT10B TMEM192 ZNF382 CTCFL ZNF549 TMEM266 SLC7A14 P2RX5-TAX1BP3 ZNF506 TRMT9B CRPPA CCR4 ZBTB8B SLC60A2 ZKSCAN3 ZNF667 PDE4C PAAF1 CENATAC MORN3 ZNF101 ABCC9 DISP2 AMD1P4
GPR155 RP11-44D5.1 ZNF90 MEFV CACNG8 ZNF793 TAF8 ZNF284 TCF23 CRYBB2P1 SLC4A8 STAG3L2 HINFP SLC2A11 OPA3 SVOP GPALPP1 KCTD19 COL28A1 FAAP24 ZNF7 SLC29A4 RPS6KA5 ANKS4B DSTYK
ZFP82 MRPS17P1 MTCO1P25 AP4S1 TMEM145 HERC2P8 HERC2P5 ZNF383 GFOD2 NANOG ZSCAN5A ZFP14 ZNF546 OR7D2 CCNB3P1 FRRS1L NQO2 PGBD4 RP11-286N22.8 ZBTB25 PRR19 RILPL1 SPIRE2 SPINK9 ZNF500
C5AR1 MOBP TSPAN10 LYPD5 FCAR PSPN GABPB2 RRP8 FOXL2NB PTGIR LRMDA NIBAN3 FAM221A KIR3DX1 ZNF85 ZNF396 RP11-111M22.2 ATP1A4 SCAND2P DHODH RP11-307A17.2 ZNF566 RP11-551L14.4 ZNF268 NMNAT1
ZNF320 LTO1 CCL22 AC004953.1 ZNF850 RP11-15G8.1 MYO15A TERB1 LAIR1 GEMIN6 JMJD7-PLA2G4B NPFFR1 CEP104 SPATA31A7 ZNF774 LMBR1L ITFG2 GPR137C POLR1G DLEU1 ARID4B DLEC1 ZNF385C SDCCAG8 ZNF544
RP11-468E2.4 ABHD1 AC141586.5 ZNF567 MAVS SLC36A2 RP11-804M7.1 CDC20B NRDE2 RSPH3 RP4-701O16.5 SNRNP35 ZNF431 XRRA1 ZNF234 ATP6V0A2 SNX22 MTO1 ODAPH ZC3H12D RAD51D ABRAXAS1 ZNF273 RP5-1000K24.2 SLC26A8
HEMK1 CDHR4 SLC24A4 ZNF677 TMEM105 SLC35E3 NSRP1 PCDHGB8P TIPE1 UEVLD RP11-1016B18.1 CSF2RA USHBP1 DMAC2L CEP89 ACSBG1 CTD-2026D20.3 LCTL DYDC1 RUNDC1 ARID3A ZNF527 AC156455.2 ACKR2 OPHN1
STOML1 ZNF470 MAFF TRIM73 ZC3H6 CHST6 CMB9-22P13.1 SYNPO2L FAM221B AP1M1 RP11-74M13.4 PHACTR1 CTD-2521M24.4 SCN3B CFAP97D1 ZNF157 DACT3 PRAM1 CTC-479C5.12 ZNF445 TCEANC2 BCL7A NLRC3 ZDHHC24 RBM22P2
DNASE1 ESR2 BCAS3 DNAJC18 HIF3A CCDC66 PURA IRGQ GTF2IRD2 DAAM1 SPATA17 ZNF321P TMEM239 NLRP8 DAPK2 SNX29 AC008686.1 SLC27A5 PCNX2 CHST12 USP49 RRN3P3 TLCD2 TYW5 C4orf36
TTC7B CYB5R5 ABHD18 SYT14 DNAAF4 MTND4P30 ING5 RP3-403A15.5 COA8 ARHGEF9 MED15P9 WHAMMP3 TEN1-CDK3 CYP2B6 MAPKAPK5 KDM5A NUGGC RSU1P2 NCBP3 ZNF563 DCDC1 STMND1 PCDHGB6 FUT2BP RP11-737O24.3
